# female gamete generation (GO:0007292)

Organism: Caenorhabditis elegans
Source: WormEnrichr library GO Biological Process 2018
Set type: genes annotated to a Gene Ontology biological process

Genes (22):
ani-2, asfl-1, ccf-1, cir-1, csn-5, dss-1, ego-1, ima-3, let-60, let-711, nos-2, npp-1, pgl-1, phb-1, phb-2, ptp-2, ran-1, riok-1, sos-1, spas-1, uba-1, wee-1.3
